Organism: Homo sapiens
Source: Enrichr library Virus-Host PPI P-HIPSTer 2020
Set type: human proteins that interact, or are predicted to interact, with a virus or viral protein
Resource: http://phipster.org/

Genes (12):
- ESR1 (estrogen receptor 1)
- GRB2 (growth factor receptor bound protein 2)
- SFN (stratifin)
- SRC (SRC proto-oncogene, non-receptor tyrosine kinase)
- STAT1 (signal transducer and activator of transcription 1)
- STAT3 (signal transducer and activator of transcription 3)
- YWHAB (tyrosine 3-monooxygenase/tryptophan 5-monooxygenase activation protein beta)
- YWHAE (tyrosine 3-monooxygenase/tryptophan 5-monooxygenase activation protein epsilon)
- YWHAG (tyrosine 3-monooxygenase/tryptophan 5-monooxygenase activation protein gamma)
- YWHAH (tyrosine 3-monooxygenase/tryptophan 5-monooxygenase activation protein eta)
- YWHAQ (tyrosine 3-monooxygenase/tryptophan 5-monooxygenase activation protein theta)
- YWHAZ (tyrosine 3-monooxygenase/tryptophan 5-monooxygenase activation protein zeta)

Set: Human betaherpesvirus 5 envelope glycoprotein US27 (gene: US27)
